NONMMUG011060
Mus musculus, miEAA, NPInter mature

microRNAs (16):
- mmu-miR-106a-5p
- mmu-miR-106b-5p
- mmu-miR-10a-5p
- mmu-miR-10b-5p
- mmu-miR-17-5p
- mmu-miR-193a-3p
- mmu-miR-20a-5p
- mmu-miR-20b-5p
- mmu-miR-28a-5p
- mmu-miR-335-5p
- mmu-miR-346-5p
- mmu-miR-361-5p
- mmu-miR-362-5p
- mmu-miR-500-3p
- mmu-miR-6383
- mmu-miR-93-5p
